TGFBR2 (transforming growth factor beta receptor 2)
Homo sapiens, PTMsigDB

Category: kinase substrate sites curated by PhosphoSitePlus

Substrates and sites (4):
- TGFBR1 (transforming growth factor beta receptor 1): T185; S187; S191; S189; T200; T186
- TGFBR2 (transforming growth factor beta receptor 2): S213; Y259; S416; Y424; S409; Y336
- USP2 (ubiquitin specific peptidase 2): S207; S225
- ENG (endoglin): S634; S635
